Set: PMC11481653-mmc33.pdf-108-AR_AR
Species: Homo sapiens
Database: Harmonizome dataset Rummagene Transcription Factor Associations 2026
Study: PMC11481653
Set type: transcription factor
Association: gene-transcription factor associations from automated text-mining of biomedical literature
Measurement: association by text-mining

Genes (15):
GSK3B, PTGS2, PPARG, PRSS1, ESR1, NCOA2, DPP4, HSP90AB1, CDK2, CCNA2, PTGS1, NOS2, AR, CAMSAP2, CHRM1
